GO term: 4 iron, 4 sulfur cluster binding
Species: Rattus norvegicus
Database: Gene Ontology annotations
Description: Binding to a 4 iron, 4 sulfur (4Fe-4S) cluster; this cluster consists of four iron atoms, with the inorganic sulfur atoms found between the irons and acting as bridging ligands.
Identifier: GO:0051539
Synonyms: 4 Fe 4 S cluster binding; 4 iron, 4 sulphur cluster binding; 4Fe-4S cluster binding; iron-sulfur cluster 4Fe-4S binding; iron-sulphur cluster 4Fe-4S binding; tetrairon tetrasulfide cluster binding
Parent terms: is a iron-sulfur cluster binding
Aspect: molecular function
Evidence codes: IBA biological aspect of ancestor; IDA direct assay; IEA electronic annotation; ISO sequence orthology; ISS sequence or structural similarity

Genes annotated directly (11):
- Sdhb (succinate dehydrogenase complex iron sulfur subunit B): enables, ISS; ISO
- Nfu1 (NFU1 iron-sulfur cluster scaffold): enables, IBA; IEA; ISO
- Rsad2 (radical S-adenosyl methionine domain containing 2): enables, ISS; IBA; ISO
- Aco2 (aconitase 2): enables, IDA PMID:14674759; IEA; IBA
- Mettl17 (methyltransferase like 17): enables, ISO
- Etfdh (electron transfer flavoprotein dehydrogenase): enables, ISO
- Dph2 (diphthamide biosynthesis 2): enables, ISS
- Prim2 (DNA primase subunit 2): enables, ISS; IEA; ISO
- Ireb2 (iron responsive element binding protein 2): enables, IDA PMID:7665579; IBA
- Isca2 (iron-sulfur cluster assembly 2): enables, IBA
- Aco1 (aconitase 1): enables, ISS; IBA; ISO

Genes annotated directly: enables, IEA (13):
- Cdk5rap1 (CDK5RAP1 mitochondrial tRNA methylthiotransferase)
- Cdkal1 (CDKAL1 threonylcarbamoyladenosine tRNA methylthiotransferase)
- Elp3 (elongator acetyltransferase complex subunit 3)
- Lias (lipoic acid synthetase)
- Mutyh (mutY DNA glycosylase)
- Ndufs7 (NADH:ubiquinone oxidoreductase core subunit S7)
- Ndufs8 (NADH:ubiquinone oxidoreductase core subunit S8)
- Ndufv1 (NADH:ubiquinone oxidoreductase core subunit V1)
- Nthl1 (nth-like DNA glycosylase 1)
- Nubp2 (NUBP iron-sulfur cluster assembly factor 2)
- Rsad1 (radical S-adenosyl methionine domain containing 1)
- Rtel1 (regulator of telomere elongation helicase 1)
- Tyw1 (tRNA-yW synthesizing protein 1 homolog)

Genes annotated directly: enables, IEA; ISO (5):
Exo5, Mocs1, Nubp1, Nubpl, Polr3f
